Set: peptide catabolic process (GO:0043171)
Species: Danio rerio
Database: FishEnrichr library GO Biological Process 2018
Set type: genes annotated to a Gene Ontology biological process

Genes (14):
anpepa, anpepb.1, chac1, chac2, enpep, erap1a, erap1b, erap2, ide, lnpep, npepps, si:ch211-106j24, si:ch211-276a23, trhde
